BCL6 (Homo sapiens): relations recorded in curated interaction databases

BCL6 interacts with ABCE1 (BioGRID) [PMID 35008187]; ACO2 (BioGRID) [PMID 35008187]; AIP (BioGRID) [PMID 31042473]; AK2 (BioGRID) [PMID 35008187]; ANKRD53 (IntAct/BioGRID) [PMID 32296183]; ANXA2 (BioGRID) [PMID 35008187]; ANXA5 (BioGRID) [PMID 35008187]; APEX1 (BioGRID) [PMID 28986522]; AR (IntAct/BioGRID) [PMID 33640491]; ARF3 (BioGRID) [PMID 35008187]; ARHGAP35 (IntAct/BioGRID) [PMID 16147992]; ARHGDIB (BioGRID) [PMID 35008187]; ARHGEF9 (IntAct/BioGRID) [PMID 27107012]; ARID1A (IntAct) [PMID 16147992]; ARNT2 (IntAct/BioGRID) [PMID 16147992]; ARRDC3 (IntAct/BioGRID) [PMID 32296183]; ASIC2 (BIND) [PMID 15531890, 15577913]; ATF7 (IntAct/BioGRID) [PMID 16147992]; ATP23 (IntAct/BioGRID) [PMID 32296183]; ATP5PB (BioGRID) [PMID 35008187]; AURKB (BIND) [PMID 15531890, 15577913]; BACH2 (BioGRID) [PMID 18256039]; BCL11A (IntAct/BioGRID) [PMID 16147992, 16704730]; BCL6B (IntAct/BioGRID/HPRD) [PMID 9632807, 12659862, 25416956]; BCOR (IntAct/BioGRID/HPRD) [PMID 10898795, 15004558, 18280243, 20807888, 23911289, 26496610 and 2 more].
BCL6 interacts with BIRC5 (BIND) [PMID 15531890, 15577913]; BLZF1 (IntAct/BioGRID) [PMID 25416956, 32814053]; BMI1 (IntAct) [PMID 27505670]; BRD3 (BioGRID) [PMID 33393503]; C21orf58 (BioGRID) [PMID 35008187]; CABP4 (IntAct/BioGRID) [PMID 27107012]; CACNA1A (IntAct/BioGRID) [PMID 16147992]; CACNB3 (BIND) [PMID 15531890]; CCL2 (BIND) [PMID 15531890, 15577913]; CCND2 (BIND) [PMID 15531890]; CCT3 (BioGRID) [PMID 35008187]; CCT4 (BioGRID) [PMID 35008187]; CCT7 (BioGRID) [PMID 35008187]; CDC27 (BIND) [PMID 15531890, 15577913]; CDC6 (BIND) [PMID 15531890, 15577913]; CDCA3 (BIND) [PMID 15531890]; CDK19 (BioGRID) [PMID 22668559]; CDK4 (BIND) [PMID 15531890]; CDK8 (BioGRID) [PMID 22668559]; CDKN1B (BIND) [PMID 15531890]; CFAP161 (IntAct/BioGRID) [PMID 32296183]; CFAP97D1 (IntAct/BioGRID) [PMID 32296183]; CHD3 (BIND/BioGRID) [PMID 15454082]; CNOT2 (IntAct/BioGRID) [PMID 32296183]; COPB1 (BioGRID) [PMID 35008187].
BCL6 interacts with COPZ2 (BIND) [PMID 15531890, 15577913]; CRBN (BioGRID) [PMID 30385546]; CREBBP (BioGRID) [PMID 21390126]; CSMD1 (IntAct/BioGRID) [PMID 16147992]; CTBP1 (BioGRID) [PMID 18212045]; CTNNB1 (IntAct/BioGRID) [PMID 25402006]; CTNNBL1 (BioGRID) [PMID 35008187]; CUL1 (IntAct/DIP) [PMID 22113614, 30190310]; CUL3 (BioGRID) [PMID 24863065]; CUTC (IntAct/BioGRID) [PMID 25416956]; CYTOR (BioGRID) [PMID 33282727]; DAB1 (BioGRID) [PMID 35008187]; DCN (BIND) [PMID 15531890]; DDX11 (BIND) [PMID 15531890]; DDX6 (IntAct/BioGRID) [PMID 16147992]; DHX8 (BIND) [PMID 15531890, 15577913]; DNAH9 (IntAct/BioGRID) [PMID 16147992]; DROSHA (IntAct/BioGRID) [PMID 16147992]; DVL2 (IntAct/BioGRID) [PMID 27107012]; DYNC1H1 (BioGRID) [PMID 35008187]; E2F3 (IntAct/BioGRID) [PMID 16147992]; EBF1 (IntAct/BioGRID) [PMID 16147992]; ECH1 (BioGRID) [PMID 35008187]; ECPAS (BioGRID) [PMID 35008187]; EHMT1 (IntAct/BioGRID) [PMID 16147992].
BCL6 interacts with EIF2AK3 (IntAct/BioGRID) [PMID 16147992]; EIF4ENIF1 (IntAct/BioGRID) [PMID 16147992]; ELF1 (IntAct) [PMID 16147992]; ENO1 (IntAct/BioGRID) [PMID 23414517]; ENO2 (BIND) [PMID 15531890]; EP300 (BioGRID/HPRD) [PMID 12402037]; EPHB6 (IntAct/BioGRID) [PMID 16147992]; ERBB2 (BIND) [PMID 15531890, 15577913]; ERC1 (BIND) [PMID 15531890]; ERCC5 (IntAct/BioGRID) [PMID 16147992]; ETF1 (BioGRID) [PMID 35008187]; EXOSC6 (BioGRID) [PMID 35008187]; EZH2 (IntAct) [PMID 27505670]; FARSA (BioGRID) [PMID 35008187]; FBXO11 (IntAct/DIP/BioGRID) [PMID 22113614, 31042473, 31743519]; FNBP1 (BioGRID) [PMID 35008187]; FOXM1 (BioGRID) [PMID 17828269]; FUBP1 (BioGRID) [PMID 35008187]; GANAB (BioGRID) [PMID 35008187]; GAPDH (BIND) [PMID 15531890]; GATA1 (IntAct/BioGRID) [PMID 27107012]; GFM1 (BioGRID) [PMID 35008187]; GGNBP2 (BIND) [PMID 15531890, 15577913]; GJB1 (BIND) [PMID 15531890]; GLRX3 (IntAct/BioGRID) [PMID 27107012].
BCL6 interacts with GOLGA2 (IntAct/BioGRID) [PMID 27107012, 32296183]; GOT1 (BioGRID) [PMID 35008187]; GOT2 (BioGRID) [PMID 35008187]; GSG1 (BIND) [PMID 15531890]; HBEGF (BioGRID) [PMID 17392284, 19337254]; HDAC1 (BioGRID) [PMID 9627120, 9753732, 10611298, 15454082, 16147992]; HDAC2 (BioGRID) [PMID 12402037]; HDAC3 (BioGRID) [PMID 26728228]; HDAC4 (IntAct/BioGRID/HPRD) [PMID 11929873, 16147992]; HDAC5 (IntAct/BioGRID/HPRD) [PMID 11929873, 16147992]; HDAC7 (BIND/BioGRID/HPRD) [PMID 11929873, 15531890]; HDAC9 (IntAct/BioGRID/HPRD) [PMID 12590135, 16147992]; HELZ2 (IntAct/BioGRID) [PMID 16147992]; HNF1A (BIND/IntAct/BioGRID) [PMID 14988562, 16147992]; HNF4A (BIND) [PMID 14988562]; HOXC10 (BIND) [PMID 15531890]; HOXC8 (BIND) [PMID 15531890]; HSF4 (IntAct/BioGRID) [PMID 16147992]; HSP90AA1 (BioGRID) [PMID 19966776, 30143009]; HYPK (BIND) [PMID 14690607]; IDI2 (IntAct/BioGRID) [PMID 16147992]; IGFBP6 (BIND) [PMID 15531890]; IHO1 (IntAct/BioGRID) [PMID 27107012]; IL32 (BioGRID) [PMID 25245533]; IPO8 (BIND) [PMID 15531890].
BCL6 interacts with IRF4 (BioGRID/HPRD) [PMID 10601358, 11342629]; ITGB5 (BioGRID) [PMID 35008187]; JUN (BioGRID/HPRD) [PMID 12165517]; JUNB (BioGRID/HPRD) [PMID 12165517]; JUND (BioGRID/HPRD) [PMID 12165517]; KARS1 (BioGRID) [PMID 35008187]; KBTBD4 (IntAct) [PMID 30190310]; KCNJ12 (BIND) [PMID 15531890, 15577913]; KDM2A (IntAct/BioGRID) [PMID 16147992]; KDM2B (BioGRID) [PMID 29352142]; KDM7A (BioGRID) [PMID 35008187]; KIF13B (IntAct/BioGRID) [PMID 16147992]; KIFC3 (IntAct/BioGRID) [PMID 25416956]; KLHL12 (IntAct/BioGRID) [PMID 32296183]; KLHL20 (BioGRID) [PMID 32296183]; KMT2B (IntAct/BioGRID) [PMID 16147992]; KRT6B (BIND) [PMID 15531890]; KRT8 (BIND) [PMID 15531890]; KRTAP13-1 (BioGRID) [PMID 32296183]; KRTAP13-2 (IntAct/BioGRID) [PMID 32296183]; KRTAP19-1 (IntAct/BioGRID) [PMID 32296183]; LIMS3 (BioGRID) [PMID 25416956, 32296183]; LIMS4 (IntAct/BioGRID) [PMID 25416956, 32296183]; LITAF (BioGRID) [PMID 27764808]; LPAR2 (IntAct/BioGRID) [PMID 16147992].
BCL6 interacts with LPAR4 (IntAct/BioGRID) [PMID 16147992]; LSM1 (IntAct/BioGRID) [PMID 16147992]; MAPK1 (HPRD) [PMID 9649500]; MAPK8IP3 (IntAct/BioGRID) [PMID 16147992]; MARS1 (BIND) [PMID 15531890]; MBD3 (BIND/BioGRID) [PMID 15454082]; MCM3 (BioGRID) [PMID 35008187]; MCM4 (BioGRID) [PMID 35008187]; MDFI (IntAct/BioGRID) [PMID 27107012]; MDM2 (BIND) [PMID 15531890]; MED13 (BIND) [PMID 15531890, 15577913]; MED17 (BioGRID) [PMID 22668559]; MED23 (IntAct/BioGRID) [PMID 16147992]; MED6 (BioGRID) [PMID 22668559]; METAP2 (BIND) [PMID 15531890]; MT-CO2 (BioGRID) [PMID 35008187]; MTA3 (BIND/BioGRID) [PMID 15454082, 17545502]; MTMR6 (IntAct) [PMID 16147992]; MTUS2 (IntAct/BioGRID) [PMID 27107012]; NAB2 (BIND) [PMID 15531890]; NACC1 (BioGRID) [PMID 19121354]; NASP (BioGRID) [PMID 35008187]; NAXD (IntAct/BioGRID) [PMID 28514442]; NBR2 (BIND) [PMID 15531890, 15577913]; NCOR1 (DIP/BioGRID/HPRD) [PMID 9824158, 10898795, 11865059, 15454082, 16147992].
BCL6 interacts with NCOR2 (BIND/IntAct/DIP/BioGRID/HPRD) [PMID 9380707, 9765306, 9824158, 10611298, 10898795, 11865059 and 6 more]; NEK8 (BIND) [PMID 15531890, 15577913]; NKRF (IntAct/BioGRID) [PMID 16147992]; NTS (BIND) [PMID 15531890]; NUDT21 (BioGRID) [PMID 35008187]; OLA1 (IntAct/BioGRID) [PMID 16147992, 35008187]; OSBPL1A (IntAct/BioGRID) [PMID 16147992]; PAK1 (BioGRID) [PMID 19487462]; PANX3 (IntAct/BioGRID) [PMID 16147992]; PARP12 (IntAct/BioGRID) [PMID 16147992]; PBX4 (IntAct/BioGRID) [PMID 32296183]; PCDH9 (IntAct/BioGRID) [PMID 16147992]; PCNP (BioGRID) [PMID 35008187]; PELI1 (BioGRID) [PMID 25295537]; PFDN5 (BIND/IntAct/BioGRID) [PMID 15531890, 32296183]; PHB2 (BioGRID) [PMID 35008187]; PIK3R5 (BIND) [PMID 15531890, 15577913]; PIKFYVE (BioGRID) [PMID 16147992]; PIN1 (BioGRID) [PMID 17828269]; PLCG2 (BioGRID) [PMID 35008187]; PLPP3 (IntAct/BioGRID) [PMID 16147992]; PML (BioGRID) [PMID 11175338]; POF1B (IntAct/BioGRID) [PMID 32296183]; POU2F3 (IntAct/BioGRID) [PMID 16147992]; PPA1 (BioGRID) [PMID 35008187].
BCL6 interacts with PPARD (BIND/HPRD) [PMID 12970571]; PPARGC1A (IntAct/BioGRID) [PMID 16147992]; PPIF (BioGRID) [PMID 35008187]; PPTC7 (IntAct/BioGRID) [PMID 32296183]; PRDX6 (BioGRID) [PMID 35008187]; PRKCE (BioGRID) [PMID 25245533]; PRKD3 (BioGRID/HPRD) [PMID 16147992]; PRMT5 (BioGRID) [PMID 30082494]; PSAP (BioGRID) [PMID 35008187]; PSMA1 (BioGRID) [PMID 35008187]; PSMB4 (IntAct/BioGRID) [PMID 32296183]; PSMD4 (BioGRID) [PMID 35008187]; RAB34 (BIND) [PMID 15531890, 15577913]; RAD23B (BioGRID) [PMID 35008187]; RAF1 (BioGRID) [PMID 15849194]; RASAL1 (BIND) [PMID 15531890]; RBX1 (DIP) [PMID 22113614]; REL (IntAct/BioGRID) [PMID 32296183]; ROCK2 (IntAct) [PMID 30413785]; RPN1 (BioGRID) [PMID 35008187]; RPS27A (DIP) [PMID 22113614]; RRBP1 (BioGRID) [PMID 35008187]; RUNX1T1 (BioGRID/HPRD) [PMID 14551142]; SAE1 (IntAct/BioGRID) [PMID 16147992]; SENP7 (IntAct/BioGRID) [PMID 16147992].
BCL6 interacts with SFXN1 (BioGRID) [PMID 35008187]; SIAH1 (IntAct/BioGRID) [PMID 25416956]; SIN3A (IntAct/BioGRID/HPRD) [PMID 9753732, 9765306, 16147992]; SIPA1L1 (BioGRID) [PMID 35008187]; SIRT1 (BioGRID) [PMID 28754906]; SKP1 (IntAct/DIP) [PMID 22113614]; SLC25A19 (BIND) [PMID 15531890, 15577913]; SMARCA4 (BioGRID) [PMID 16147992]; SMO (IntAct/BioGRID) [PMID 16147992]; SNRPF (BIND) [PMID 15531890]; SOAT2 (BIND) [PMID 15531890]; SP1 (BIND/HPRD) [PMID 12004059, 15531890]; SPEN (IntAct) [PMID 16147992]; SPI1 (BioGRID) [PMID 19564417]; SPMIP2 (IntAct/BioGRID) [PMID 32296183]; SPMIP4 (IntAct/BioGRID) [PMID 32296183]; SPMIP6 (IntAct/BioGRID) [PMID 32296183]; SPTLC2 (IntAct/BioGRID) [PMID 16147992]; SREBF1 (BIND) [PMID 15531890, 15577913]; SRP72 (BioGRID) [PMID 35008187]; SSB (BioGRID) [PMID 35008187]; SSX2IP (BioGRID) [PMID 27107012]; STAT3 (IntAct) [PMID 30413785]; STXBP2 (BioGRID) [PMID 35008187]; TALDO1 (BioGRID) [PMID 35008187].
BCL6 interacts with TAOK1 (BIND) [PMID 15531890, 15577913]; TBC1D3 (BIND) [PMID 15531890, 15577913]; TBCA (BioGRID) [PMID 35008187]; TBL1XR1 (IntAct) [PMID 16147992]; TBL2 (BioGRID) [PMID 35008187]; TBX3 (BIND) [PMID 15531890]; TCOF1 (BioGRID) [PMID 35008187]; TEKT4 (IntAct/BioGRID) [PMID 32296183]; TFIP11 (IntAct/BioGRID) [PMID 27107012]; TLE5 (IntAct/BioGRID) [PMID 25416956, 27107012]; TNFRSF8 (IntAct/BioGRID) [PMID 16147992]; TP53 (IntAct/BioGRID) [PMID 25402006]; TP53BP1 (IntAct/BioGRID) [PMID 32296183]; TRAF1 (IntAct/BioGRID) [PMID 25416956, 27107012]; TRAF2 (IntAct/BioGRID) [PMID 32296183]; TRAF3IP3 (IntAct/BioGRID) [PMID 16147992]; TRIB3 (IntAct/BioGRID) [PMID 16147992, 32296183]; TRIM27 (IntAct) [PMID 27107012]; TWIST1 (IntAct/BioGRID) [PMID 25402006]; UBA52 (DIP) [PMID 22113614]; UBB (DIP) [PMID 22113614]; UBC (IntAct/DIP) [PMID 22113614]; UCHL1 (BioGRID) [PMID 31042473]; USP14 (BioGRID) [PMID 32033748]; USP48 (BioGRID) [PMID 35008187, 36607699].
BCL6 interacts with USP7 (IntAct/BioGRID) [PMID 26496610]; UTP6 (IntAct/BioGRID) [PMID 16147992]; WDR35 (IntAct/BioGRID) [PMID 16147992]; WDR83 (IntAct/BioGRID) [PMID 32296183]; WNK1 (BIND) [PMID 15531890]; WNK4 (IntAct/BioGRID/HPRD) [PMID 16147992]; WNT16 (IntAct/BioGRID) [PMID 16147992]; WTAP (BioGRID) [PMID 30143009]; YTHDF2 (BioGRID) [PMID 35008187]; YY1 (IntAct/BioGRID) [PMID 16147992]; ZBTB16 (BioGRID/HPRD) [PMID 11175338]; ZBTB17 (BIND/BioGRID) [PMID 16142238, 21804610]; ZBTB6 (DIP) [PMID 9824158]; ZBTB7A (BioGRID/HPRD) [PMID 9927193]; ZBTB7B (IntAct/BioGRID) [PMID 25416956]; ZMYND8 (IntAct/BioGRID) [PMID 16147992]; ZNF443 (IntAct/BioGRID) [PMID 16147992]; ZNHIT1 (IntAct/BioGRID) [PMID 32296183].
BCL6 is in a complex with CHD4 (CORUM) [PMID 15454082]; HDAC1 (CORUM) [PMID 15454082]; HDAC4 (CORUM) [PMID 11929873]; HDAC5 (CORUM) [PMID 11929873]; HDAC7 (CORUM) [PMID 11929873]; MBD3 (CORUM) [PMID 15454082]; MTA2 (CORUM) [PMID 15454082]; MTA3 (CORUM) [PMID 15454082]; ZBTB17 (CORUM) [PMID 16142238].